# Cerebral_cortex (part 2 of 6)

Organism: Homo sapiens
Source: Enrichr library Jensen TISSUES
Set type: genes or proteins expressed in a tissue or cell type
Resource: http://tissues.jensenlab.org/

Genes, continued:
DEGS2, MAGEB10, MAP1LC3B, MSANTD2, USP3, DNAJA4, PLEKHG4, ZNF747, GPR45, C3, LHFPL5, TMC2, ADSL, Q5VZ43, HSD17B12, CCDC6, NRIP1, RAD50, LRRC75B, ANKH, MKKS, TPX2, RFX5, MLYCD, GRM7,
B9A019, SNX15, FAM168B, IFNL2, RNF167, HECTD2, CD14, TMEM81, KCNB2, ITGA5, SLC38A5, ALKBH8, PTBP3, MAD2L2, U2AF1, FAF1, RASSF1, TMEM38B, TMEM63C, ALKBH3, ACE, LINGO4, R3HCC1L, CFAP45, PSMD1,
DELE1, POLR1G, LRRC63, THBS1, SH3D19, STARD4, SPTBN4, FAM13A, LRATD2, CLEC14A, VEGFB, ZAP70, MLPH, IFT57, NLGN1, DENND2D, COIL, ELK4, SHPRH, MYO1C, TMEM132C, NEDD4, UCK1, RACK1, LMLN,
TRIM2, KHDC4, COPS7B, IDH1, EEF1A1, S100A10, FAM178B, RAB3B, PLEKHO2, LARP7, PPIP5K1, DMD, WDR36, HOGA1, KPNA1, FOXO1, CALM1, H2BC1, ESM1, MLC1, TRIM13, CFAP44, CNBP, YY1AP1, BCL2,
ZNF571, LDHB, MPP1, EEF1D, ARHGAP6, IL5RA, H4C13, LY6H, HSP90AB1, FBLN2, C1QB, CSTB, MRPS21, SSR4, ZFAND5, TNFRSF10B, SAAL1, PRSS42P, CD5, SERTAD4, PUS7, LHFPL1, NSUN7, RAB3IP, SLC1A5,
IFITM1, RUMY4, SMG9, RAB10, ARFGEF1, PROZ, ACTG2, RASGRF2, CALY, ZKSCAN5, KCNA5, CDH11, TPD52, MYOCD, TEK, RAB25, PDIA5, B4DJX3, STX8, ECE1, GLOD4, ONECUT1, TMEM200A, RND3, UBE2A,
SPMIP10, CYP4X1, ATG9A, VASN, CILK1, AMN1, S100A7P3, TAF1A, RHOA, RBM42, FRG1, C3orf80, LIN28A, ILK, FGF12, MVB12B, GPRC5B, ZNF675, KIF3B, LAMTOR2, XCR1, EXOC3-AS1, KAT2A, SACK1A, ZNF740,
AGAP2, RBM33, F6X152, USP10, INVS, SMAGP, SUB1, MRPS23, EFCAB5, CALB1, SEC61A2, CEP170, CDKL4, ATCAY, IL17RD, RTTN, TMEM9, MAGI2, SIX5, COMMD9, PTPA, TULP4, PEF1, MAG, CSTF2T,
RBBP8, TMPRSS12, DNA2, CRYGN, TIMP2, ARFGEF2, KCNG1, MID2, NFAT5, AKR1A1, HS6ST3, GABRG3, ERVFRD-1, DCPH1, RABGAP1, OSCP1, MAP6D1, CSNK2A1, ZC3H4, TAS2R60, OAS1, SLC61A1, ADAMTSL2, EIF4H, TSPAN13,
STX7, SPATA32, CYP20A1, TOMM5, INTS10, DEFB132, ADGRE3, TPMT, PCDHB1, CDH5, ARLN, SAC3D1, CASP3, PPIL2, SPATA45, CRYBG2, CFAP77, ORC5, RAB32, GUCY1B1, RAMAC, VPS13C, CDC45, PHF20L1, PBRM1,
TCF15, QRFP, RIN3, ZNF875, SH3RF1, NOL7, HNRNPLL, CYFIP2, DRICH1, TOMM70, CSRNP3, SORCS1, NECTIN2, NPAS4, LARP4, THRA, MCMBP, CRACD, B3GNT4, LINGO3, EMC7, NEUROD4, CLVS1, NOL3, IGSF23,
HOXC5, BRCA2, EXOC2, FAM219B, PTHLH, AOPEP, PLEKHJ1, TGDS, A1BG, NXNL2, CEP295, SLC35E1, PPIC, HSH2D, MRPL55, ZDHHC6, EXOSC5, CCT8L2, CPEB1, SPP1, DPF2, YPEL5, ITCH, TP53BP2, SELENOI,
TTC28, SRI, GBE1, SOX6, ALCAM, MACC1, RARG, ZNF629, EFCAB3, PCOLCE, NUAK2, ZFPM1, CHRNB2, TALDO1, GPSM1, PPP1R12C, MSC, FAIM2, CCL14, SEC13, KBTBD12, RPS6KA2, SACK1E, LUC7L2, C8orf34,
SLC5A3, HYPK, MTCL1, PSG8, TPST2, HIBADH, CCDC169, DNAAF5, SLIT3, OAZ1, ARSJ, DEPTOR, NDUFB2, USF2, ENTPD1, ALX1, CLDN10, ENO4, CCN2, PCDH17, GOT1, NCOA5, GSK3B, MIPEP, ZCWPW1,
CCR9, SPMIP7, CHID1, CDK5RAP2, SYCP3, BCL9, KRT86, ATP11C, POTEC, ENY2, ZSWIM4, FAABTP, ETNK1, HNRNPM, CRABP2, DPY19L3, EPM2A, TREM1, TGFB1I1, DCLRE1A, LTAP1, TNFAIP2, LAT, DHX36, DCAF5,
GPKOW, TEX26, LRRC59, GRAP2, RNPEPL1, F5H898, FABP12, CAV3, WNK4, CCNJL, ERCC3, MRPS6, SLC43A1, ZDHHC4, CDC26, SARS2, ADORA1, MPP2, CEP57, SLC14A1, PPP1R9A, CMTR1, TCP11L2, KLHL33, ERMARD,
CNDP1, HDAC1, PDE4C, GCLM, LRRC8B, SF3B1, ADAMTS14, FANCA, CCDC138, SNRK, TOX4, PPP1R2, CFAP57, ZNF3, MMD2, PROX1, SCGB1D4, IZUMO3, DLG2, FBXO34, LOC101060698, TPGS2, CRB2, DBX2, TNFRSF19,
CCNJ, SOCS4, PPP1R1B, HRH2, TMEM121, TADA3, ZNF579, TUBB4A, LINC02692, EFNB3, KRTAP23-1, MYO1B, STAT4, CFAP210, RASSF6, NCAM1, PODN, JOSD1, PLAC9, FLYWCH1, C1QTNF2, SCAI, LRRC37B, RALYL, TKFC,
IMPDH1, CACNG8, PRR12, TRMT10B, GALR2, CFAP47, CHMP4C, VCAM1, ESYT2, GCC2, ARHGEF38, DOLPP1, PKMYT1, AMTN, TMEM107, CYP2A13, DAP3, NHS, EFNA1, FN3KRP, ACYP1, KHDRBS1, RRP7A, POLR2E, MMP19,
LIG4, SCMH1, EEF1A2, IMMP2L, LPP, NAIP, IKBKB, DAGLA, ILDR1, MYL2, RGS13, SLC25A16, TBCEL, FMO3, TSGA10, TBCCD1, HVCN1, MPZ, TRAPPC4, EIF4G3, SLC39A8, WFS1, RAB22A, C1QA, SHKBP1,
PTPRJ, ITSN1, CNTD1, LRRK1, ZNF786, TFAM, RAB4A, DHH, G6PD, COL11A1, LUZP2, PRKAB2, HNRNPA0, SCARF2, PLAT, C15orf40, KCTD13, CLHC1, TBCD, PAMR1, PGBD1, NUP210, CDO1, GFOD1, LOC101060360,
KCTD12, SPPL2A, FGD5, MAU2, KIAA0232, PTPRS, NEMP1, EDN3, CUL2, AFTPH, LOC100288332, GOLGA7, ZIC4, OR5T2, ALPK3, C21orf91, ST8SIA5, PHF8, ENDOG, TIGD4, ZFYVE26, UTP18, PMP22, NDUFA10, ULK2,
STN1, LINC01549, NTRK3, NOD2, EAPP, INAVA, SAMD4A, COLEC12, PEX6, ARRB1, SRSF4, ACTR3, COMMD2, S1PR5, GRAMD2B, PTPRK, DPY19L1, CFAP73, ADCK5, PROX2, WDR43, LPIN3, WASHC4, PLPP1, ITPA,
OLFM3, TRIM33, PHF7, PFDN4, SMC3, ZNF562, SPATC1L, CNTF, DAOA, ZC3H11D, TSPEAR, GALNT15, TOP3A, BBOF1, PTPN23, HRAS, SPATA12, SSH1, NLRP7, ACTR3B, FAM180A, PHF14, PTPRC, CLP1, JDP2,
PNPLA3, YBX3, ZFP37, GARS1, COG4, ZFP90, CPNE4, IAH1, CYB561D1, PSEN2, FAM227B, ANK3, TEX11, EED, GLRA3, PPP1R37, B8ZZY5, METTL1, ZNF618, KLRK1, GABARAPL2, ZNF462, DNAI3, GRPEL1, TIPE1,
MRPL54, TRIM36, PLK1, MAN2B1, PARPBP, ANKAR, FMO4, LRP12, CLDN5, ZNF555, GJB1, GRK2, GABRP, ARRDC4, TMEM130, RUNDC1, BEAN1, CDKN1B, RFTN2, F11R, AFAP1, CD22, CD226, LMNA, PRNP,
AGRN, VMAC, CEP44, MED20, LRP2BP, KDM5C, LIPK, CST3, HINFP, RPL18, BTBD6, EIF4E2, MUTYH, SEC14L6, VPS41, ZBTB37, HSPA5, REEP5, DEFB133, IFI44, ATXN2, ZNF701, FGD2, MAGED4B, ANXA3,
HSBP1L1, DNAJC9, SH3RF3, ZNF25, MFNG, CNTLN, ZHX2, PIGT, TMEM225, PCSK4, CYB561A3, RPL9, TXLNB, PREX2, SYNRG, SUGP1, DIRAS3, KIF17, MUCL1, NUDT7, MAMDC4, CHRDL2, INTS2, HTR5A, GBP3,
YIPF4, PARP3, ACP1, IPO7, ITPKB, DNM2, COL4A1, SLC35A3, CDK10, CERT1, GET1, LEF1, PCCA, NAP1L5, NUDT2, ANGPT1, NEUROG2, TSC22D3, WFDC2, PHACTR2, SORT1, MMP11, RBM47, S100A6, TMEM179B,
VHL, TRMT1, ARHGEF16, H2BW2, PDE12, MYBL1, PLAAT2, TXNIP, CCDC182, CD52, ITIH1, PCYT1B, KCTD4, SULT1E1, EDDM3B, NUTF2, TM2D2, REXO2, NYAP2, KXD1, CNPY4, C6ORF50, NIPSNAP2, BRAT1, GPATCH8,
PDE4B, SATB2, EMC8, ASAH1, DIS3L, ACO1, TAF13, ATP6V0A2, LILRB5, CHRAC1, CCP110, SNX14, ARMC7, PSMC3, MYH11, NAP1L1, LINC01560, AGTRAP, RAB40B, LZTR1, GAS7, LRRC69, NCOA7, CENPC, PHRF1,
CIZ1, ACVR1B, ABCB9, CHD2, CYP17A1, PTPN21, NTN1, USP17L13, PET117, GAGE10, RBM22, AKAP7, Q9H388, LOXL1, NHERF4, KLF8, FZD3, EPHX3, MINDY3, NFYC, IRF2BP2, APOL2, AP5S1, TMEM50A, CAVIN4,
EI24, CCDC149, UBA6, FXYD6, ADAM30, LHX2, AGT, WDR74, SERTAD1, SUZ12, GSTM3, EXOC4, FKBP4, CUL5, NPR2, ZNF414, MRPS24, SOX17, LRP2, PXDNL, CUL4A, TAPT1, NETO1, EIF4ENIF1, TERF2,
DDX46, NDUFA13, CADM2, THOC7, ELL3, IPO11, GPAA1, HNRNPF, PID1, HEMK1, STRN, HSD17B7, ZMYM4, RBMXL1, DQX1, TDRD7, HIVEP3, PNRC1, NKX3-1, NSUN6, ITSN2, ASMTL, ZNF703, MAT2B, NTNG1,
DCC, NBAS, BRPF1, GAS1, SH2B3, MROH2A, EXT2, CUEDC1, DMAC1, ATG2B, MYLK, TBL3, XYLT2, LDAH, ACIN1, FAM167A-AS1, CHMP1A, TRAPPC14, I3L2F9, NEK10, TRIM43, IL33, SAMD13, DCAF1, ANKRD33,
CAST, TNFAIP3, CAPZA2, RFX3, TPRA1, PCNX1, APOBEC3C, NUDCD3, REV1, PTAR1, PRMT5, KCTD9, IRF2BP1, TMEM54, MXRA8, FAM182B, STRA6, FAM120A, SLC9A8, ROBO4, ARF1, MTERF3, IGSF9B, ELAPOR1, FBXO30,
SRRM5, ALOX5, PGCKA1, CTNNBL1, RB1, YKT6, YWHAB, AHDC1, KLF10, H2AX, GALNT6, ATP6V0E2, ABHD17C, NFRKB, LAMC2, AK4, RADX, NEDD1, TJAP1, UBE2W, CCN4, PES1, NCOA2, RTL6, HACD2,
NAE1, SDE2, BEX4, SLC35F4, DLX5, AKAP5, ERICH2, EPHB3, KCNJ5-AS1, RNF141, ACAD8, UTRN, PM20D2, DISC1, AXDND1, UBR2, TMEM177, MRGPRD, CEP192, WNT10B, CBLN4, PWWP2B, COMMD8, PLCL2, B3GNT5,
RNASEK, WDR55, DOT1L, PBXIP1, HTRA1, ZNF512, SPRTN, FAM133A, POLA1, SOS1, FRMPD3, DOK1, CLTA, MYT1L, TMLHE, SLC20A1, USP21, RPS17, CDC42SE1, SNCB, MBLAC1, TMEM196, BMS1, YA011, ZYX,
LINC01551, PUS1, GRB14, ZNF549, HDAC5, GPC3, ST3GAL2, ANO6, ATG13, CRACDL, ZNF441, ZNF66, MAP4K3, TRAT1, TGM6, NCKAP1, UBE2G1, TRERF1, MED11, ABCA8, C1orf198, NELFA, ERICH4, S100A14, FIS1,
PRPF3, UCK2, LYPLA2, CSF1R, IPCEF1, ADGRA2, ZC3H8, MARK2, TRRAP, IFT27, NOP2, CRHR2, SMYD2, HPS1, SPINDOC, KIN, ACER1, FCGR3B, GXYLT1, GLT8D1, ADAM15, MCAM, ZNF704, PRR11, ATRN,
EIF2AK1, ERI3, GRPEL2, SPRYD3, EFNA4, GATD1, LGALS8, ZNF274, NUP98, TNFRSF8, NCAPH, FCHO1, TLCD1, ARFGEF3, TBP, GALNS, RFX1, NREP, ACTMAP, C8orf44, C16orf96, ELAC1, GPAT4, BCL6B, FAP,
FCHO2, BICD2, RGS9BP, PDCD5, TMEM68, EPDR1, GABRA5, RAPGEF4, UBE2QL1, NUDT16, KCMF1, MED23, PIP5K1B, PACRG, ARPC3, LPCAT2, SNURF, NAA30, HAPLN2, GAGE2D, CCL3L1, RPA2, HSPA12A, NBEAL2, CAP1,
TTC13, SLC25A29, JMJD8, TOMM22, RNF121, CADPS2, TAF6L, PPP2R3A, WFIKKN1, ABCF3, CNOT1, PLCB2, BCL11A, OR2T11, CLCC1, MTMR10, HDAC9, PC, ZNF80, FGF9, MAP4K2, PPP1R14C, UBE3B, IRX6, CCDC184,
COX6C, ITGAD, SELENOM, GCDH, NIPSNAP3B, F8WER4, LY6E, PTTG1, PCDHB12, LMTK3, CYGB, D3DNK7, ATP5PF, BID, MTCL2, IGFBP4, MFAP3, PAK3, RIPPLY2, BRWD3, RPGRIP1, STMN3, MLLT6, CXXC4, DUXB,
RABGGTB, ZNF273, MAP3K2, P2RX4, GMPPA, DHX29, ARL8A, DYNC1LI1, RPS14, LINGO2, NOL6, SHLD1, ALDH1L1, GPBP1L1, INSC, EHD3, MEOX1, CES2, LAS1L, SCIMP, TOGARAM1, JCHAIN, SYT13, ZDHHC7, STON1,
EIF6, TESK2, ARHGAP26, KDM2B, RNF5, ATG10, MACROD2, METTL21A, LIFR, SLCO3A1, INPPL1, CASP9, GPX3, REXO1, RNF111, MFN2, C1D, SRL, CRAMP1, CIAPIN1, CRYBG1, SURF1, IFNLR1, EDEM2, ANKRD36C,
PDSS1, CYP39A1, COL6A6, RDH14, H2BC14, KHDC3L, TREH, IL17RA, FXR2, ALKBH2, BPIFB3, TOR3A, CCDC117, VPS33A, FLACC1, ZZZ3, CCDC171, METTL23, ZNF440, CERS4, ANKRD54, SH2D4B, PLCH2, BAD, TLE4,
ZNF749, DOCK5, AXIN1, PROM1, C10orf88, ATP5MG, OSGEP, WDR44, ECT2L, NRN1L, ZNF773, FAM217A, PRXL2C, SOCS3, SCRN3, SNAPC4, GMEB2, C19orf33, ZNF688, TMEM86A, RABEP1, AMMECR1L, ZNF302, LIPT1, SHC1,
IGBP1, PEMT, ARID5A, PLA2G4E, CALHM2, CFAP144, NFIC, MRPS18A, NRG2, CNOT8, PTGES3, WDR81, PEX5L, ZBED4, SNX5, SERPINH1, ACO2, ZNF598, DAPK3, ACP5, COPB2, DNAJC16, ZNF678, IFI44L, PDZRN3,
PRPSAP1, RSF1, DNAJC2, SMIM11, DIABLO, GSTA5, FAM170A, DMPK, DMRTC2, MEF2A, I3L0H9, PBDC1, XKR8, TRNAU1AP, DCBLD2, PAPOLG, IGF2, POLL, ERGIC1, NECAP2, LRRC8D, SPOP, PSMA1, DHX35, HOXB9,
H2BC12, MGA, ZKSCAN3, ZNF200, TBC1D19, BLVRB, SLC4A1, PON2, GLIPR1L2, EEF1B2, OXCT1, VENTX, RINT1, FLG2, BORA, SPNS1, SMC1A, TAFAZZIN, ADGRL1, SLC71A3P, UBIAD1, NOP9, NRXN2, ZNF468, TKTL2,
FAXDC2, USP6, TOR1A, MICU1, ERAL1, GRHL2, EDARADD, CTTN, NMT2, CMTM8, DCUN1D5, TYSND1, LZIC, HID1, MAP3K3, PIEZO1, ARHGEF5, ABTB1, CTDSP1, ANKRD39, SH3GLB2, WASL, RMND5A, FAT1, ZNF547,
OR2W3, LRFN1, ZNF177, TNFAIP8, LRRC72, ARHGEF15, TNPO3, RCC1L, PARD3, CPT1C, SEMA5A, AKAP6, ZFAT, RAI1, RASGRP4, LONRF3, SMDT1, ZFP64, GNAZ, NLE1, EPS15L1, TSPAN2, HYCC1, NPFFR2, SSTR4,
FASTKD2, IMPDH2, CPLX3, SKA2, GTF3A, TIGD3, CARINH, CRBN, PRELP, NPY5R, FTO, CDKL3, SLC9C1, SGF29, SKAP1, ZFP28, MX1, ZMYM5, OXTR, ACP7, EOLA1, NRSN2, CNR1, MTG2, MGMT,
LCN8, BANF1, RAB11FIP1, STMN1, MSH4, HAPLN3, MOB2, MYO9A, NAV1, CSNK1G1, RET, CDT1, NUSAP1, LIPG, SDHAF3, CALCOCO2, DUSP1, PCARE, BTBD9, NSD1, TFIP11, PLEKHH1, GBX1, NAPSA, PAPOLB,
PARD3B, RITA1, B4GALNT2, ISCA1, RNPS1, MTTP, SLC39A14, CCDC137, PURB, GLA, ERO1B, PIGH, SMARCAD1, CNOT6, ARHGAP11B, ACTR1A, MAGEB18, MRTO4, CNMD, TMEM41B, ZNF512B, STOX2, ABHD4, ZNF717, GAMT,
ZNF251, RBM7, EML3, LRPAP1, EIF2AK4, IKZF2, GLYCTK, ADIG, FAM114A2, KIF22, SEPTIN3, TMEM216, HDAC2, PPIP5K2, GPM6B, RYR1, ATF7IP, DEPDC7, ITGB4, TP53RK, IL6ST, PEX16, ZNF554, ZNF787, ZNF521,
QRICH1, ANKS6, ZNF835, CCDC42, TNIK, DRD1, E4F1, VSTM2L, DACH2, GAL3ST3, ADA, SLC39A6, MCUR1, CHSY3, STAT5A, SEMA3D, DPY19L2, TRIM45, HEATR5A, ZNF804B, SVOP, CD276, OSBPL7, ARL2BP, RAP2C,
TIAL1, PDILT, ZNF345, PTPRH, SKP2, DR1, LINGO1, COX10, OBSCN-AS1, DCN, ARHGAP4, PSMG2, SASH1, ZNF524, SOX2, TLE2, CMPK2, CXorf38, OARD1, C1orf159, EFHB, L3MBTL2, SYCE3, SLC38A1, PPARA,
RNF44, SLC8B1, LSM14B, SLC35F1, ISG15, PRDX1, ANO3, TDRKH, MBD3L3, SLC13A5, SAMD7, TM9SF4, IMPA2, BARHL2, RBM34, PTPRE, ZBTB7A, SNX21, RHOG, TMEM267, PDE8A, SUN3, RETREG3, RNGTT, TOMM20,
RPL11, ITGAM, GBP1, MSMO1, TRMT11, TRIT1, PEX3, LONRF1, LINC01556, RASL11B, APOL1, LRMDA, SDC1, HMGXB3, MADD, TBC1D10B, DYNC2I1, CAPN1, ELMOD2, ARL6, SST, CDH2, HBA1, H2BC7, ZMIZ1,
MT3, RAD51D, TBC1D22B, AKAP8, H2AC17, FGL1, TCEAL2, SMYD5, CACNG7, VAC14, MR1, HES6, CABLES2, KATNBL1, TMUB1, UQCC4, MRPL40, ITGBL1, VMO1, JMJD6, WDR83, ZNF519, GRM1, RPS20, CD248,
TAFA2, DKK3, LTB4R, TSNARE1, IGF1R, TET2, BLACE, SPATA31D1, SPIN1, PAGE4, GNG2, ZDHHC2, ARHGAP40, RAD9B, DMAC2L, GOLGA8N, MCF2L, DPF3, RPL15, ARSI, OSBPL3, USP50, PPP2R3B, FBLN7, ATP10B,
DHCR24, SLC22A23, GCK, STING1, NDUFS1, SFTPB, LYPD1, SEMA4A, TNRC18, VPS26C, GLI1, ERMP1, RAPSN, HSPA13, CCDC38, MLLT10, PGPEP1, ANTXR2, KARS1, SDCCAG8, JMJD4, B4GALT3, CYP2R1, TPI1, NKRF,
GRK6, IRAK3, DAGLB, ATP2C1, PRKCE, TTC19, GIPC1, POTEF, SEMA3E, SLC6A7, MAPK1, ELF1, PIP5K1C, MAGEB4, RERGL, ZSCAN18, S100Z, TAF1C, CYB5R5, PAIP2B, RWDD1, BTBD2, FGD4, ZNF254, HECW2,
ITIH2, LRRC23, BICRAL, OSGIN2, EPHA8, TRIM60, WNT16, DUSP6, NPVF, LASP1, MANBAL, LRFN4, GLUL, PYGB, CTDSP2, BRI3BP, ECSIT, TGOLN2, NFKBIZ, VWA1, ZNF700, CWC27, IGSF10, PTK2B, TAB1,
GREM1, F2R, SERF1B, C10orf90, RTF1, POLR3K, POLD2, LENG8, SPINK5, SLC8A2, BAHD1, CDIN1, GNB5, SGSM2, ULK3, SDHB, FRRS1L, SLC16A12, KANK2, CCR1, TBX2, C19orf53, ATRX, HOXB1, WDR46,
SLC30A10, BPIFB2, ZNF544, SLC12A7, SRA1, METTL9, TAF4, UNC5CL, FAM114A1, MIA2, UBA7, TGM2, VWA3A, MAP3K12, ZFYVE21, CD300LG, SPOCK3, NCOA1, LANCL2, SLCO1A2, SLC44A2, IFT122, SLC9A3, CDKN3, AFMID,
MAP4K5, NDUFAF8, GORAB, CFAP144P1, PIAS1, CMKLR1, GORASP1, HCK, BEND2, PDZD7, ZNF526, KLRB1, GTF3C5, NOG, JMJD1C, C1orf50, RASIP1, RELA, TMEM259, AP1B1, ARRDC5, GLRA4, ELP2, ZNF683, ACBD5,
RGS1, CRLS1, TUBGCP6, ZDHHC9, CNTNAP1, BCL2L1, HSD17B2, GTPBP1, ZDHHC3, SFT2D1, OSGEPL1, CYP4F22, SMAD9, SAXO4, LMNB1, ZNF738, CCZ1B, TNFAIP1, FLNC, MPHOSPH8, NRXN1, API5, ULK4, RAB18, NUP85,
DNASE2, TLE1, FCER1A, ZBTB33, GNL2, GPR63, ARID1A, PEG3, MEGF9, CAPS2, C1orf162, ZP2, MAMSTR, TMEM244, PCDH15, XKR6, FGD3, PPP2R5E, SNX3, KNTC1, CSNK2A2, PIERCE1, BACH2, GABRA2, FFAR4,
SLC16A4, CXCL13, RBM25, MARCHF2, GTF2B, MYL7, PTRH1, AGBL5, KCTD2, TMEM145, BUD31, IL13RA2, RAB11FIP2, ADD2, FHIP2A, PURA, HIGD1B, CAPN5, FAM169BP, SH3BGRL2, STKLD1, IDS, CNOT4, RTP2, TMEM230,
ZNF75A, ATP6V0A1, IFI6, AL137798, IFI35, INO80, E2F6, BSG, CBR3, ARGFX, SLC17A3, UBXN11, TTC33, TSPAN1, CCDC150, SEZ6L, CCNT1, PABIR1, APBB1IP, H3C15, PLA2G10, EVPL, CSNK1G3, ERAP2, SLC44A1,
CAPG, XKRX, LRRD1, WWC2, GRHL1, OR2L13, CMC4, IQCN, KPNA2, CIART, LEO1, OR2AK2, RBM48, RPL35, ZNF572, CCL4L1, OCIAD2, EVA1C, STAT3, MRPL37, GAB4, GNE, POM121, WIZ, SVIP,
NRXN3, RRM2B, MLKL, HYAL1, MVB12A, RLIG1, POLR3B, THAP1, GPRASP3, ANKRD23, EMP3, C8orf33, C2CD2, FAM222B, HMBOX1, UBA52, IL23R, MRRF, OSBPL10, PELO, BACH1, SCRG1, FGFBP2, FBXL20, TTYH3,
H2AC12, FSD1, CCT4, RAB6A, TNFRSF11B, C14orf119, NPRL2, USP14, KRTAP15-1, C2CD5, MICU3, FBXL18, LRCH3, TRAK1, FCGR3A, CYB5R3, ERI2, WDR77, ANLN, FKBP8, ATL3, ELOVL6, PRKD1, LRRC70, WRNIP1,
MPND, PFDN1, CNTNAP2, TTI1, SENP6, POLR2I, ARHGAP35, AL354898, EXOC3L2, TMEM17, UQCC6, CHAF1A, OR2B11, ZNF627, COX8A, EIF2B2, SLC10A1, MT-ND6, IER5L, CALD1, GLB1L, CAPN13, NELL1, ADNP2, CEP85L,
TMEM79, RBP5, WDR53, SP110, SLC35A2, COPG1, RPP38-DT, NDUFB4, CFAP263, RIMS2, RPN1, LTF, FAM221A, CDC50B, FAM187B, SLC33A2, KCNQ5, CREB1, SEM1, LBX1, SNX6, USP20, SLC6A12, GLRA2, STYX,
SNTB1, FKBP7, EDEM3, PTN, SERPINB8, CREBZF, ABCC4, AUH, PABIR2, TBL1Y, CREB5, FRMD5, OXSR1, BCKDHB, RNF168, LSM11, CHGA, SLC5A5, TUBB1, ADCY6, FUT4, CFAP276, LINC01600, KLHDC8B, RPRD1A,
PRDM11, DNMBP, C14orf93, SPCS1, KCNA4, NFATC1, PAX3, FBN3, OSBPL5, SLC36A4, HSPB6, HADHA, TARBP2, CDKAL1, ENHO, MYPN, TTC17, SRGAP1, RFNG, SVBP, PRR29, EVL, GET3, BLOC1S3, SPIC,
SNN, NKD1, AMH, NEK3, FZD6, BRS3, MASP1, DEFB131A, OFCC1, ATPAF2, COMMD3, SASS6, PMCH, COBLL1, SEMA3C, MYOZ1, APLNR, MAFK, MYOG, ALS2CL, UTP15, COL7A1, TMEM44, SLC45A1, TIGD2,
HES1, ARID5B, SHISA7, ATP11B, A-575C2, TRIM21, ANGPTL5, FBXO3, ZNF821, ADIPOR2, BET1, ARMCX2, RACGAP1, AHCYL2, KBTBD3, TBC1D4, UBE2H, SOHLH1, RBFA, PFN1, SFXN1, ANGPTL4, CSN2, IL1B, SELENOH,
ACVR2B, DHX57, CCDC68, PIF1, CBLL2, CFAP53, MYOM1, EDRF1, ZXDB, DGKI, HMGN5, POLR3F, GABPB1, NME9, SERINC2, CDON, DIPK1B, TADA1, AGAP4, CHCHD2, SCAMP5, SNAP47, YIPF5, TMEM255B, C3orf18,
FMOD, COG5, PSG11, ZNF318, GFRA2, ZCCHC7, PAK6, SPINK9, CTNS, CYP2U1, SH3GL2, SF1, ZBTB47, SS18, TRAPPC3, USE1, TPPP3, RBMXL2, SPOUT1, NAA50, PPP2R3C, MST1, TNFSF14, TWF2, PIN4,
KMO, PLXND1, APC, SEPTIN11, SINHCAF, BCAS4, CLASP1, LRRC73, FYRD1, TRIM64C, EYS, SPDYE1, LGALS2, DARS2, SNX19, KLF9, PTMS, LOC151174, TIMM21, CYTH4, CCDC74A, HNF4G, NT5DC4, NPTX1, C9orf57,
EIF3I, ERG, KLHL13, MZT2A, DCAF4L2, PTPRG, ZNF415, TCEAL6, VRK1, HROB, TNK2, ZNF22, GPR108, CMPK1, YWHAE, PHF21A, CDC42EP5, MAZ, RASGEF1B, FKBP10, SLC27A1, ZNF175, ZNF337, FRMD6, TIMM44,
CABLES1, ZNF671, ZNF101, BHMT2, DDIT4, PSMB1, DRC2, STX6, EIF2B5, DDX28, PPM1M, PPFIA2, ARHGEF3, CCNDBP1, MED18, PGF, SLC25A22, TCTA, RPS27A, ZFYVE19, FBXL13, SLC9A2, POLR3D, ZNF85, JARID2,
SBK1, CCDC174, PLA2R1, MEPE, ETV4, SPI1, KLF6, GALNTL6, IFI30, SPDYE2, ADISSP, TMCC3, GTF2E2, TUB, CEACAM19, ASH2L, SLC35A1, TBC1D16, PSIP1, RNF133, FAM47A, PCDHAC2, EIF2D, ELAVL1, PSMF1,
ARHGAP25, EDC4, STC2, CYP24A1, SLC38A10, MRPL36, FUZ, THAP6, PHGDH, ECM2, OR10R2, PPP1R26, SYNGR2, LINC02898, PIH1D1, C2orf69, RBIS, STK32C, SCAF8, YME1L1, SOWAHD, TMPRSS9, DCAF12L2, RPS2, EGLN3,
PKN3, AP2S1, H2AC6, FBXO27, ATP5F1C, SEC14L5, ZNF496, BAP1, RFX2, PRUNE1, BSPH1, ARHGAP5, PGLS, ZFPL1, INTS1, MCM7, EFNA5, SUV39H2, VIL1, ARL6IP4, SECTM1, PARN, SLC25A25, CC2D2A, RESF1,
RPL23, HASPIN, PPP1R3B, HEPACAM, CNGB1, ZFYVE9, CISH, MRPS28, EXOSC4, H3-3A, BRCC3, CUX2, RNF207, GNA14, CATSPERG, IRX5, ZNF844, ALDH1A3, TAX1BP1, OLR1, JCAD, ST6GALNAC3, RAD51C, SDR16C5, CLDN11,
TEX47, NKX6-3, GPR173, STRIP1, IRAK4, PLCB1, GPD2, CCL5, LIAT1, MFSD1, SLF1, ZSCAN12, GTF2F1, SCAP, GUCD1, PHYHD1, SLC4A3, CAV2, GLDC, ZNF425, RDH5, SLC2A13, YK004, DDTL, RANBP6,
DCTN2, DDX25, HERPUD1, TCP10L, CD8B, NR1D2, SLC35D2, LRRC52, ANAPC15, CENPN, FGF14, FEN1, KRT73, ANGPTL1, GLMN, BNIP1, IMPACT, BMAL2, NAGA, PHETA1, CD79A, PLXNC1, AKR7A2, FUBP1, ALDH1A1,
C1orf226, NOB1, OR10V1, DLK2, PRSS48, C1orf52, FANCC, BEX5, PLXNA3, SORBS2, RRP12, PCBD2, CLCN3, NMT1, PLSCR3, IL17RC, YP010, RETNLB, PRSS23, NIPAL4, NHSL3, GLT8D2, CMC2, PERP, ZMAT2,
NLRP12, ICAM2, STARD8, ALDH3B2, ATP8A1, PXK, MSL3, SLC45A3, DAPL1, GALNT14, WAPL, MCRS1, MRAP, ABRACL, EIF1, PATZ1, ZNF775, PRMT3, CBLN1, LRRC41, CHAC1, ZNF506, SLC22A1, NIM1K, TEAD1,
C12orf42, NUAK1, RPL37, TRMT10A, RETREG1, NIPA2, AP4E1, ZNF507, GOLGA4, KCNK13, Q5JPA2, GRIN2A, RRP36, VCL, SLC8A3, AKT2, HK1, TUBGCP3, RSAD2, PLPP6, TAL1, COL9A1, ANO9, LPAR6, LRTM2,
MAP1LC3A, ZNF616, RASSF5, CELF6, PNLIPRP3, SLC7A11, SEMA6B, FAM156A, YARS1, PFKFB2, PUM3, NDUFB1, PSPC1, RPS8, WDFY1, BICDL1, RTN1, TXNDC16, ARL4A, RMDN2, IL11RA, NCDN, CACNA1C, PRADC1, KRTAP20-4,
GDAP2, S100P, TSPAN7, SPIN2A, RDX, KLHL36, RASSF7, SAMD11, SLC22A17, CHAF1B, RNF139, A8MZ04, AFM, DHRSX, NPR1, FRA10AC1, SYNGR3, TBC1D13, TM4SF1, TRIM58, PHTF1, SPANXC, STK40, GDI2, HK2,
COX18, IGF1, FAM193A, VPS8, HBEGF, IDNK, ASB7, MCM3, RAPH1, RAB26, MICOS13, PHLDA1, MCC, SHCBP1, ASH1L, MED24, ASXL1, USP37, SMIM43, TEPSIN, UBASH3B, TRPV6, DOCK11, BCAR1, INTS12,
QPRT, DDIT3, POLR3A, SYPL2, Q9HAZ8, RBAK, ZCCHC8, BARHL1, FARSB, GSDME, TAF5L, CDS2, CHCHD7, TEX13B, PSMD11, NMRK1, AQP3, PCGF2, CCDC178, GNS, HPCA, FKSG49, GTF2H1, GLP2R, INPP5J,
DNAJA1, GPR75, TEX44, CYB5R4, DSG4, NEIL1, BCOR, HS2ST1, FUOM, N4BP2L1, ZC3HC1, HECTD1, DHRS4, ZBTB43, UAP1, LGALS12, DUOXA1, PRR23E, HSD11B2, S100A13, ATP5IF1, TRIP6, CCK, TRIM37, ITGAE,
CALHM4, BEND4, IFITM2, ARHGEF9, CSF1, COX6A1P2, AMELX, CABP4, ZCWPW2, ZC3H14, ATP23, ACADS, MAP1B, ROCK1, NFATC2IP, UBE2C, CASQ1, RAB17, BMPER, MED7, RAP1GAP2, ASCL4, PDIA4, CEBPD, MCHR1,
NOMO3, ZNF229, LRCH1, NAGLU, OGFRL1, DNPH1, POC5, MAST4, ZC3H12B, SEPTIN6, OXA1L, MMP17, TTN, ZNF331, F2, MICAL2, ASCC1, Q9P1D0, HPS6, NUCB2, COX7A2, TCEAL8, TMEM161A, GRAPL, RARB,
TCP10L2, ARHGAP9, ARL2, LEPROTL1, KRCC1, ALDH3A2, DHFR2, TOR1B, SLC25A51, CXCL8, FBRSL1, NSL1, CYP4V2, EBNA1BP2, MS4A1, AJUBA, LMCD1, FCF1, ZER1, FAM228B, TMEM92, ETNK2, ZCCHC9, ATL1, HAUS3
